Organism: Candida dubliniensis CD36
Source: Gene Ontology annotations
Aspect: cellular component
Evidence codes: IEA electronic annotation

Genes annotated directly (2):
- CD36_87640 (uncharacterized protein): located in, IEA
- KIP2 (Kip2p): located in, IEA

Further genes annotated to more specific terms (2):
- CD36_34770 (uncharacterized protein)
- KAR3 (Kar3p)

GO term: microtubule end
Any end of a microtubule. Microtubule ends differ in that the so-called microtubule plus-end is the one that preferentially grows by polymerization, with respect to the minus-end.
Identifier: GO:1990752
Parent terms: is a cellular anatomical structure; part of microtubule
Child terms with annotated genes: microtubule plus-end (4); microtubule minus-end (1); mitotic spindle astral microtubule end (1)
